OPRK1 (Homo sapiens): relations recorded in curated interaction databases

OPRK1 interacts with APLNR (IntAct) [PMID 22200678, 31668922]; AUP1 (IntAct/BioGRID) [PMID 23840749]; DOK4 (BioGRID) [PMID 23840749]; GABARAP (IntAct) [PMID 16431922]; GABARAPL1 (IntAct/BioGRID/HPRD) [PMID 16431922, 19001416]; GJA4 (IntAct/BioGRID) [PMID 23840749]; GNA15 (HPRD) [PMID 9572309]; GPRASP1 (BIND/IntAct/BioGRID) [PMID 15086532]; HCRTR1 (IntAct) [PMID 31668922]; NHERF1 (IntAct/BioGRID/HPRD) [PMID 12004055, 15070904]; NKG7 (IntAct/BioGRID) [PMID 32296183]; OPRD1 (HPRD) [PMID 11069979]; SIAH1 (IntAct/BioGRID) [PMID 23840749]; SIAH2 (IntAct/BioGRID) [PMID 23840749]; VAPA (IntAct/BioGRID) [PMID 23840749]; WLS (IntAct/BioGRID) [PMID 23840749].